MSapp
Caenorhabditis elegans, WormBase anatomy annotations

embryonic cell

Identifier: WBbt:0006036
Parent terms: is a embryonic cell

Genes expressed here (8):
- egl-18 (Putative transcription factor egl-18): WBPaper00004833
- elt-6 (Transcription factor elt-6): WBPaper00004833
- hlh-2 (Helix-loop-helix protein hlh-2): WBPaper00002826
- hnd-1 (Hand transcription factor 1): WBPaper00040986 | uncertain, WBPaper00006002
- lag-2 (Protein lag-2): WBPaper00002635
- med-1 (GATA-type domain-containing protein): WBPaper00004636
- nhr-2 (Nuclear hormone receptor family member nhr-2): uncertain, WBPaper00002779
- pha-4 (Defective pharyngeal development protein 4): WBPaper00040986; WBPaper00003134

Genes expressed here: WBPaper00040986 (27):
lin-13 egl-27 tbx-35 ref-1 isw-1 ZK185.1 moe-3 skr-8 aptf-4 ceh-36 hlh-1 mml-1 B0310.2 die-1 hmg-1.2 F16B12.6 mep-1 lsy-27 his-72 hsp-3 attf-2 pes-1 tbx-11 hmg-11 sea-1
sdc-2 sdz-28
